Organism: Homo sapiens
Source: miEAA, miRPathDB Reactome mature

microRNAs (12):
- hsa-miR-6505-5p
- hsa-miR-4465
- hsa-miR-4272
- hsa-miR-6510-5p
- hsa-miR-410-3p
- hsa-miR-3138
- hsa-miR-8068
- hsa-miR-16-5p
- hsa-miR-3977
- hsa-miR-1297
- hsa-miR-346
- hsa-miR-135b-5p

microRNA set: APC truncation mutants have impaired AXIN binding
